Organism: Schizosaccharomyces pombe
Source: PomBase single-locus phenotype annotations

Genes whose perturbation gives this phenotype (4):
- fus1 (formin Fus1): fus1-K1112A (amino_acid_mutation, Not assayed or wild type, microscopy) PMID:41335110; fus1-K879A (amino_acid_mutation, Not assayed or wild type, microscopy) PMID:41335110; fus1deltaC (partial_amino_acid_deletion, Not assayed or wild type, microscopy) PMID:35673994; 1 more
- myo51 (myosin type V): myo51delta (deletion, microscopy) PMID:41335110
- myo52 (myosin type V): myo52-AID (fusion_or_chimera, Not assayed or wild type, microscopy) PMID:41335110
- twf1 (twinfilin): twf1delta (deletion, microscopy) PMID:28410370

Phenotype: wide actin fusion focus
A physical cellular phenotype in which components of the actin fusion focus are more widely distributed along the shmoo tip than normal.
Identifier: FYPO:0007683
Synonyms: increased actin fusion focus diameter; increased actin fusion focus width; wider actin fusion focus
Parent terms: is a abnormal actin cytoskeleton
